negative regulation of meiotic cell cycle phase transition
Mus musculus, Gene Ontology annotations

Any process that stops, prevents or reduces the frequency, rate or extent of meiotic cell cycle phase transition.

Identifier: GO:1901994
Synonyms: down regulation of meiotic cell cycle phase transition; down-regulation of meiotic cell cycle phase transition; downregulation of meiotic cell cycle phase transition
Parent terms: is a negative regulation of meiotic cell cycle; is a negative regulation of cell cycle phase transition; is a regulation of meiotic cell cycle phase transition
Regulates: negatively regulates meiotic cell cycle phase transition
Child terms with annotated genes: negative regulation of G2/MI transition of meiotic cell cycle (3); negative regulation of metaphase/anaphase transition of meiotic cell cycle (3)
Aspect: biological process
Evidence codes: IMP mutant phenotype

Genes annotated directly (1):
- Ovol1 (ovo like zinc finger 1): acts upstream of or within, IMP (negatively regulates meiotic cell cycle phase transition) PMID:15716349

Further genes annotated to more specific terms (6):
- Ttk (Ttk protein kinase)
- Pdik1l (PDLIM1 interacting kinase 1 like)
- Chfr (checkpoint with forkhead and ring finger domains)
- Stk35 (serine/threonine kinase 35)
- Pkmyt1 (protein kinase, membrane associated tyrosine/threonine 1)
- Mos (Mos proto-oncogene, serine/threonine kinase)
